# somatic stem cell population maintenance

Organism: Xenopus laevis
Source: Gene Ontology annotations
Aspect: biological process
Evidence codes: ISS sequence or structural similarity

Any process by which an organism retains a population of somatic stem cells, undifferentiated cells in the embryo or adult which can undergo unlimited division and give rise to cell types of the body other than those of the germ-line.

Genes annotated directly (2):
- zfp36l2.L (ZFP36 ring finger protein-like 2 L homeolog): acts upstream of or within, ISS
- zfp36l2.S (ZFP36 ring finger protein-like 2 S homeolog): acts upstream of or within, ISS

Identifier: GO:0035019
Parent terms: is a stem cell population maintenance
